Phenotype: resistance to chemicals: decreased (5-(tetradecyloxy)-2-furoic acid)
Species: Saccharomyces cerevisiae S288C
Database: Saccharomyces Genome Database phenotype annotations
Parent terms: is a resistance to chemicals: decreased

Genes whose perturbation gives this phenotype (35):
- ACB1 (long-chain fatty acid transporter ACB1): null, homozygous diploid, systematic mutation set PMID:24360837
- BMH1 (14-3-3 family protein BMH1): null, homozygous diploid, systematic mutation set PMID:24360837
- BRE2 (Bre2p): null, homozygous diploid, systematic mutation set PMID:24360837
- CST6 (Cst6p): null, homozygous diploid, systematic mutation set PMID:24360837
- DAS2 (putative uridine kinase DAS2): null, homozygous diploid, systematic mutation set PMID:24360837
- ELO3 (fatty acid elongase ELO3): null, heterozygous diploid, systematic mutation set PMID:24360837
- EPS1 (protein disulfide isomerase EPS1): null, homozygous diploid, systematic mutation set PMID:24360837
- FEN2 (Fen2p): null, homozygous diploid, systematic mutation set PMID:24360837
- FMP49 (Fmp49p): null, homozygous diploid, systematic mutation set PMID:24360837
- FUI1 (uridine permease): null, homozygous diploid, systematic mutation set PMID:24360837
- GDB1 (bifunctional 4-alpha-glucanotransferase/amylo-alpha-1,6-glucosidase): null, homozygous diploid, systematic mutation set PMID:24360837
- IPT1 (inositolphosphotransferase): null, homozygous diploid, systematic mutation set PMID:24360837
- MAM3 (Mam3p): null, homozygous diploid, systematic mutation set PMID:24360837
- NCL1 (tRNA (cytosine-C5-)-methyltransferase): null, homozygous diploid, systematic mutation set PMID:24360837
- NPR2 (nitrogen permease regulating protein NPR2): null, homozygous diploid, systematic mutation set PMID:24360837
- NPR3 (Npr3p): null, homozygous diploid, systematic mutation set PMID:24360837
- PPR1 (Ppr1p): null, homozygous diploid, systematic mutation set PMID:24360837
- PTK2 (protein kinase PTK2): null, homozygous diploid, systematic mutation set PMID:24360837
- QCR10 (ubiquinol--cytochrome-c reductase subunit 10): null, homozygous diploid, systematic mutation set PMID:24360837
- ROX1 (Rox1p): null, homozygous diploid, systematic mutation set PMID:24360837
- RTC3 (Rtc3p): null, homozygous diploid, systematic mutation set PMID:24360837
- SAP190 (Sap190p): null, homozygous diploid, systematic mutation set PMID:24360837
- SKY1 (serine/threonine protein kinase SKY1): null, homozygous diploid, systematic mutation set PMID:24360837
- SNQ2 (ATP-binding cassette transporter SNQ2): null, homozygous diploid, systematic mutation set PMID:24360837
- TDA3 (Tda3p): null, homozygous diploid, systematic mutation set PMID:24360837
- TRF5 (non-canonical poly(A) polymerase TRF5): null, homozygous diploid, systematic mutation set PMID:24360837
- UBP1 (ubiquitin-specific protease UBP1): null, homozygous diploid, systematic mutation set PMID:24360837
- URA1 (dihydroorotate dehydrogenase): null, homozygous diploid, systematic mutation set PMID:24360837
- URA4 (dihydroorotase): null, homozygous diploid, systematic mutation set PMID:24360837
- URE2 (glutathione peroxidase): null, homozygous diploid, systematic mutation set PMID:24360837
- URK1 (uridine kinase URK1): null, homozygous diploid, systematic mutation set PMID:24360837
- VTS1 (Vts1p): null, homozygous diploid, systematic mutation set PMID:24360837
- YDR010C (uncharacterized protein): null, homozygous diploid, systematic mutation set PMID:24360837
- YHI9 (Yhi9p): null, homozygous diploid, systematic mutation set PMID:24360837
- YKL115C: null, homozygous diploid, systematic mutation set PMID:24360837
